Curated Gene Ontology annotations of one organism
Evidence codes: ISS sequence or structural similarity

serine-type D-Ala-D-Ala carboxypeptidase activity (molecular function, GO:0009002)
- ftsI (Peptidoglycan D,D-transpeptidase FtsI homolog): enables, ISS

Organism: Chlorokybus atmophyticus
